Organism: Homo sapiens
Source: Harmonizome dataset DISEASES Text-mining Gene-Disease Association Evidence Scores 2025
Set type: disease
Association: gene-disease associations from automated text-mining of biomedical literature
Measurement: association by text-mining

Genes (351):
FGF23, PTH, KL, GALNT3, SLC34A3, CASR, SLC34A1, AHSG, SLC20A2, MGP, CYP27B1, ALB, PHEX, FGFR1, RUNX2, SLC34A2, STX16, CYP24A1, SLC20A1, GNAS, BGLAP, FGFR4, SPP1, ALPL, EPO,
DMP1, MSX2, FGFR2, GCM2, TRPV5, MEPE, FGF7, FGF3, TNFRSF11B, FGF6, FGF18, FGF16, FGF9, FGF17, FGF20, FGF22, FGF4, FGF5, FGF8, REN, FGF10, FGFR3, CHSY3, SOST, ENPP1,
BMP2, PTH1R, SP7, PTHLH, CRP, SLC9A3, APOM, TNFSF11, EMP1, GC, TAGLN, INS, PLPPR3, ACE, IL6, GHRH, FAM20C, AGT, MB, IGF1, ADH1A, SFRP4, CYP2R1, CST3, ACP5,
FGF19, GPT, TNF, CKM, HAMP, KLB, CKMT2, CKMT1B, CKB, B2M, TGFB1, GNA11, FRS2, IL1B, UCMA, IBSP, TRPV6, CTNNB1, BICC1, LRP2, ANKH, DKK1, KCNJ1, FURIN, BMP7,
PHOSPHO1, ELN, LCN2, TACC3, SGK1, FGF13, FGF21, PIK3C2A, LDLR, APOE, AKT1, MTOR, MAPK3, S100G, SOX9, ALPI, COL4A3, ADH4, TRPC6, ATP12A, LRP5, CLDN16, ABCC6, ATP4A, TRPM6,
AIRE, HAVCR1, NOS3, SLC5A2, POMC, FGFRL1, GAPDH, F3, DNAH8, LEP, FGF2, ALPG, AVP, ADAM17, BMP4, PRKAR1A, PLPPR4, MRTFA, GAS6, EDN1, ALPP, PIK3CA, NPPB, F2, TBCE,
CLDN19, SIRT1, XDH, PXDN, PDE4D, PXDNL, GPRC6A, SPARC, CYP27A1, TMEM174, CCL2, PIK3CG, IL1A, EGR1, FGF1, PIK3CD, PIK3CB, FAM111A, PRKACB, SAMD9, CTSK, XPR1, EGFR, OR2D3, GGCX,
CUBN, NLRP5, PRKACA, ACTB, TP53, EGLN2, MYH14, PRKACG, ADH1B, IFNG, EGLN1, GPT2, EGLN3, MMP9, ADAM10, NR3C2, COL1A1, ADIPOQ, AHCYL1, SERPINE1, NR4A2, NFKB1, NPPA, CASP3, NFE2L2,
VCAM1, BAIAP2L1, PPARG, TRPM7, LRP6, PRL, HMGCR, OGA, ARSJ, IL10, CALB1, IRF6, PDE3A, PPIP5K1, SLC12A3, MSTN, ACVR2A, FN1, CYP3A4, PPHLN1, IL18, COL1A2, ANKS6, CCN2, MMP2,
ILK, WNK4, MYOCD, AXL, RET, CLDN14, STAT3, SMTN, GCG, SLC17A1, APOB, TPO, ICAM1, HIF1A, SLC12A1, KITLG, TLR4, FRZB, EGF, ERBB2, BMP1, AQP2, KCNA3, MEMO1, WNT3A,
TBX1, CXCL8, ATP2B1, NOX4, MYORG, PGAP2, CD4, ACE2, IDH1, NPHS1, SMPD3, UMOD, PIK3C3, PDGFRB, GATA3, CDKN2A, SELE, CA2, TNNI3, SMAD2, MPO, TGFA, GPX5, WNT10B, CD274,
GPX7, GPX2, TTR, KDR, GPX6, BCL2, GPX8, ANXA2, ALK, AP2S1, GPX3, GUSB, ORAI1, IP6K1, PCSK2, NT5E, SLC22A8, DSPP, GHR, NR0B2, APOA1, SLC17A2, CLDN2, KIT, VWF,
GSK3B, SMAD3, TNFSF12, CD8A, BMP6, SDF4, CCND1, STC2, TG, BRAF, WNT7B, ERBB3, IL2, FBXO32, ECE1, CSF3, ACVR1, CD19, GDF2, CTSS, SRC, GPR39, PLG, PIGW, HP,
CYP11B2, THBD, PPARGC1A, AGER, IDH2, AHR, AGTR1, FABP1, SMAD4, ESR1, STIM1, BECN1, CD68, TACC1, SLC5A1, ENTPD2, CALML5, CALML3, ARID1A, CDH5, NPEPL1, PCSK9, FGF11, ANXA6, KEAP1,
RCAN1

Gene list: Hyperphosphatemia
